# Cholangiocarcinoma

Organism: Homo sapiens
Source: Human Phenotype Ontology gene annotations

Cholangiocarcinoma is a primary cancer originating in the biliary epithelium i.e., the cholangiocytes, of the extrahepatic and intrahepatic biliary ducts. It is extremely invasive, develops rapidly, often metastasizes, and has a very poor prognosis. They are slow growing tumors which spread longitudinally along the bile ducts with neural, perineural and subepithelial extension.

Genes with this phenotype in their diseases (9):
- APC (APC regulator of Wnt signaling pathway): Familial adenomatous polyposis (ORPHA:733, very rare)
- BMP6 (bone morphogenetic protein 6): Symptomatic form of HFE-related hemochromatosis (ORPHA:465508, very rare)
- DZIP1L (DAZ interacting zinc finger protein 1 like): Autosomal recessive polycystic kidney disease (ORPHA:731, very rare)
- GPR35 (G protein-coupled receptor 35): Primary sclerosing cholangitis (ORPHA:171, occasional)
- HFE (homeostatic iron regulator): Symptomatic form of HFE-related hemochromatosis (ORPHA:465508, very rare)
- MST1 (macrophage stimulating 1): Primary sclerosing cholangitis (ORPHA:171, occasional)
- PKHD1 (PKHD1 ciliary IPT domain containing fibrocystin/polyductin): Autosomal recessive polycystic kidney disease (ORPHA:731, very rare); Caroli disease (ORPHA:53035, very rare)
- SEMA4D (semaphorin 4D): Primary sclerosing cholangitis (ORPHA:171, occasional)
- TCF4 (transcription factor 4): Primary sclerosing cholangitis (ORPHA:171, occasional)

Identifier: HP:0030153
Synonyms: Bile duct cancer
Parent terms: is a Biliary tract neoplasm
